Organism: Rattus norvegicus
Source: Reactome, Enrichment Map gene sets
Note: members projected from human orthologs

Genes (56):
- Psmb5 (proteasome 20S subunit beta 5)
- Akt2 (AKT serine/threonine kinase 2)
- Rps27a (ribosomal protein S27a)
- Mkrn1 (makorin ring finger protein 1)
- Trim27 (tripartite motif-containing 27)
- Psmb4 (proteasome 20S subunit beta 4)
- Pten (phosphatase and tensin homolog)
- Psmb6 (proteasome 20S subunit beta 6)
- Tnks2 (tankyrase 2)
- Tnks (tankyrase)
- Stub1 (STIP1 homology and U-box containing protein 1)
- Psmc4 (proteasome 26S subunit, ATPase 4)
- Psmd11 (proteasome 26S subunit, non-ATPase 11)
- Psmc5 (proteasome 26S subunit, ATPase 5)
- Usp13 (ubiquitin specific peptidase 13)
- Csnk2a1 (casein kinase 2 alpha 1)
- Ubb (ubiquitin B)
- Psmd3 (proteasome 26S subunit, non-ATPase 3)
- Prex2 (phosphatidylinositol-3,4,5-trisphosphate-dependent Rac exchange factor 2)
- Psma1 (proteasome 20S subunit alpha 1)
- Psmb2 (proteasome 20S subunit beta 2)
- Psma7 (proteasome 20S subunit alpha 7)
- Csnk2a2 (casein kinase 2 alpha 2)
- Psmb7 (proteasome 20S subunit beta 7)
- Psmd13 (proteasome 26S subunit, non-ATPase 13)
- Wwp2 (WW domain containing E3 ubiquitin protein ligase 2)
- Psmc3 (proteasome 26S subunit, ATPase 3)
- Psmc2 (proteasome 26S subunit, ATPase 2)
- Psmb6l1 (proteasome 20S subunit beta 6 like 1)
- Akt3 (AKT serine/threonine kinase 3)
- Psma4 (proteasome 20S subunit alpha 4)
- Adrm1 (ADRM1 26S proteasome ubiquitin receptor)
- Psmb3 (proteasome 20S subunit beta 3)
- Xiap (X-linked inhibitor of apoptosis)
- Psmd2 (proteasome 26S subunit ubiquitin receptor, non-ATPase 2)
- Psmd7 (proteasome 26S subunit, non-ATPase 7)
- Rnf146 (ring finger protein 146)
- Psmd6 (proteasome 26S subunit, non-ATPase 6)
- Psma2 (proteasome 20S subunit alpha 2)
- Psmd1 (proteasome 26S subunit, non-ATPase 1)
- Csnk2b (casein kinase 2 beta)
- Psmd12 (proteasome 26S subunit, non-ATPase 12)
- Psma3 (proteasome 20S subunit alpha 3)
- Psmd14 (proteasome 26S subunit, non-ATPase 14)
- Psma5 (proteasome 20S subunit alpha 5)
- Otud3 (OTU deubiquitinase 3)
- Psmd8 (proteasome 26S subunit, non-ATPase 8)
- Psmc6 (proteasome 26S subunit, ATPase 6)
- Frk (fyn-related Src family tyrosine kinase)
- Nedd4 (NEDD4 E3 ubiquitin protein ligase)
- Ubbl1 (ubiquitin B like 1)
- Psmc1 (proteasome 26S subunit, ATPase 1)
- Akt1 (AKT serine/threonine kinase 1)
- Psma6 (proteasome 20S subunit alpha 6)
- Psmb1 (proteasome 20S subunit beta 1)
- Ubc (ubiquitin C)

Pathway: Regulation of PTEN stability and activity
Identifier: R-RNO-8948751.1
